Disease: Zika fever
Species: Homo sapiens
Database: Alliance of Genome Resources disease annotations
Description: A viral infectious disease that has material basis in Zika virus (Orthoflavivirus zikaense), which is transmitted by Aedes aegypti mosquitoes and targets neural progenitor cells and neuronal cells in all stages of maturity and has symptom fever, has symptom rash, has symptom headaches and has symptom joint pain.
Identifier: DOID:0060478
Synonyms: Zika virus disease; Zika virus infection
Parent terms: is a Flavivirus Infections; is a Arbovirus Infections
Evidence codes: IMP mutant phenotype

Associated genes (1):
- STAT2 (signal transducer and activator of transcription 2): implicated, IMP PMID:29746837
